microRNA set: GO0032715 negative regulation of interleukin 6 production
Species: Homo sapiens
Database: miEAA, miRWalk GO mature

microRNAs (27):
hsa-miR-149-5p, hsa-mir-31, hsa-miR-31-5p, hsa-miR-106a-5p, hsa-miR-615-3p, hsa-miR-26b-5p, hsa-miR-125b-5p, hsa-miR-330-5p, hsa-miR-29a-3p, hsa-miR-186-5p, hsa-miR-92a-3p, hsa-miR-24-3p, hsa-let-7i-5p, hsa-miR-203a-3p, hsa-miR-21-5p, hsa-miR-1-3p, hsa-miR-191-5p, hsa-let-7e-5p, hsa-miR-146a-5p, hsa-miR-19a-3p, hsa-miR-124-3p, hsa-miR-125a-5p, hsa-miR-98-5p, hsa-miR-16-5p, hsa-let-7i,
hsa-miR-335-5p, hsa-miR-155-3p
